arteriosclerotic cardiovascular disease
Homo sapiens, Harmonizome dataset DISEASES Curated Gene-Disease Association Evidence Scores

Set type: disease
Association: gene-disease associations by integrating evidence from manual literature curation
Measurement: association by literature curation

Genes (8):
- ABCA1 (ATP binding cassette subfamily A member 1)
- APOA1 (apolipoprotein A1)
- APOB (apolipoprotein B)
- APOBR (apolipoprotein B receptor)
- CETP (cholesteryl ester transfer protein)
- LDLRAP1 (low density lipoprotein receptor adaptor protein 1)
- LPA (lipoprotein(a))
- RSAD2 (radical S-adenosyl methionine domain containing 2)
